PMC5386333-bcj201715x1.docx-0-PRKDC PRKDC
Homo sapiens, Enrichr library Rummagene kinases

Study: PMC5386333
Set type: gene sets mined from supplementary tables of open-access papers
Resource: https://rummagene.com/

Genes (68):
ABCA3, ABCA4, ABCA7, ABCB1, ABCC12, ABCC9, ADAMTS15, ADAMTSL3, ADCK1, AFF2, ALKBH8, APOBEC2, ATIC, BTAF1, CALR, CAMTA1, CDC123, CNOT6, CPS1, CSMD1, CSMD3, CST7, DDX10, DDX3X, DHX15,
DPYD, EEF1A1, EEF1A1P5, EIF4A2, ENAM, ETF1, EXO1, FKBP9, HNRNPR, LIG3, LRRC49, LRRIQ3, MDN1, MED12L, MED13L, MLH1, MLH3, MORC2, MSH2, MSH6, NIPBL, PABPC1, PABPC3, PABPC5, PAXBP1,
POLA1, POLE, POLG, RYR1, RYR2, SERPINA1, SERPINA6, SPECC1, SRRM2, STOML2, THBS4, TTN, UBE2A, WAC, XRCC5, XRCC6, ZFP36L1, ZNF830
